Organism: Bos taurus
Source: Gene Ontology annotations
Aspect: molecular function
Further genes annotated only to more specific terms: 388
Evidence codes: IBA biological aspect of ancestor; IEA electronic annotation; ISS sequence or structural similarity

Genes annotated directly (6):
- CLPSL2 (colipase like 2): enables, IEA; IBA
- EED (embryonic ectoderm development): enables, IEA; ISS; IBA
- WDR4 (WD repeat domain 4): enables, ISS
- CLPS (colipase): enables, IEA; IBA
- GPR158 (G protein-coupled receptor 158): enables, ISS
- ARL1 (ADP ribosylation factor like GTPase 1): enables, ISS

Genes annotated directly: enables, IEA (38):
A0A3Q1LTY4, ABL1, ABL2, ALOX5AP, APOC2, BCAS3, CFLAR, CHN2, COQ8A, COQ9, DAD1, DCP1A, DCP1B, DNMT3L, DPM2, DPM3, FAM47E, FNIP1, GM2A, KAT2B, LRCOL1, LTC4S, MGST2, MLH1, MSH2,
NANOS1, NANOS2, NANOS3, PARK7, PLAUR, POLR2A, POR, PRKCD, PRKCE, SIRT1, SLX4, SNCA, TIMELESS

Genes annotated directly: enables, IBA (4):
- UTP14A (UTP14A small subunit processome component)
- ACBD6 (acyl-CoA binding domain containing 6)
- CASP3 (caspase 3)
- SSBP1 (single stranded DNA binding protein 1)

GO term: enzyme activator activity
A molecular function regulator that increases a catalytic activity.
Identifier: GO:0008047
Parent terms: is a enzyme regulator activity; is a molecular function activator activity
Child terms with annotated genes: GTPase activator activity (195); acetyltransferase activator activity (7); cyclase activator activity (8); superoxide-generating NADPH oxidase activator activity (6); peptidase activator activity (29); kinase activator activity (97); phosphatase activator activity (19); DNA polymerase processivity factor activity (2); tyrosine 3-monooxygenase activator activity (1); L-dopa decarboxylase activator activity (1); ornithine decarboxylase activator activity (2); phosphatidylcholine-sterol O-acyltransferase activator activity (4); lipase activator activity (16); ubiquitin-protein transferase activator activity (11); recombinase activator activity (1); tRNA methyltransferase activator activity (1); guanyl nucleotide exchange factor activator activity (2); nuclease activator activity (1)
